Organism: Sus scrofa
Source: miEAA, miRBase Pubmed precursor

microRNAs (45):
ssc-mir-4334, ssc-mir-196b-1, ssc-mir-484, ssc-mir-4331-1, ssc-mir-92b, ssc-mir-708, ssc-mir-143, ssc-mir-4335, ssc-mir-432, ssc-mir-4337, ssc-mir-365-1, ssc-mir-1224, ssc-mir-676-1, ssc-mir-155, ssc-mir-365-2, ssc-mir-487b, ssc-mir-181d, ssc-mir-885, ssc-mir-652, ssc-mir-362, ssc-mir-421, ssc-mir-490-1, ssc-mir-1296, ssc-mir-4332, ssc-mir-381,
ssc-mir-133a-2, ssc-mir-4339, ssc-mir-1271, ssc-mir-374b, ssc-mir-339-1, ssc-mir-499, ssc-mir-374a, ssc-mir-376b, ssc-mir-1839, ssc-mir-376c, ssc-mir-296, ssc-mir-194b, ssc-mir-146a, ssc-mir-218-1, ssc-mir-383, ssc-mir-450b, ssc-mir-4338, ssc-mir-494, ssc-mir-411, ssc-mir-382

microRNA set: 20433717
